Drugs and their targets in the Therapeutic Target Database (DSigDB)
Organism: Homo sapiens

CHEMBL371720: inhibitor of MAPK14
553-03-7: inhibitor of MAPK14
4-[3-(4-Fluorophenyl)-1h-Pyrazol-4-Yl]pyridine: inhibitor of MAPK14
UNII-A16WYQ522A: inhibitor of MAPK14
AGN-PC-0NH4MH: inhibitor of MAPK14
CHEBI:45116: inhibitor of MAPK14
4-PHENOXY-N-(PYRIDIN-2-YLMETHYL)BENZAMIDE: inhibitor of MAPK14
sb216995: inhibitor of MAPK14
Pamapimod: inhibitor of MAPK14
ono-6818: inhibitor of MAPK14, CELA1, ELANE
Tyrphostin AG 1478: inhibitor of MAPK14, EGFR
SB242235: inhibitor of MAPK14, HSPB1
4-Phenylsulfanyl-7H-pyrrolo[2,3-d]pyrimidine: inhibitor of MAPK14, LCK
3erk: inhibitor of MAPK14, MAPK1
CHEMBL383177: inhibitor of MAPK14, MAPK10
Talmapimod: inhibitor of MAPK14, MAPK11
CHEMBL258202: inhibitor of MAPK14, MAPK11
Purine, 6-(benzylthio)-: inhibitor of MAPK14, RAF1
IN-1130: inhibitor of MAPK14, TGFBR1
GW788388: inhibitor of MAPK14, TGFBR1, LCK
IN-1166: inhibitor of MAPK14, TGFBR1, MAPK9
5-Iodotubercidin: inhibitor of MAPK3
4-anilinopyrimidine 6g: inhibitor of MAPK8
N-(6-ethoxypyridin-2-yl)acetamide: inhibitor of MAPK8
AGN-PC-0766YA: inhibitor of MAPK8
CC-401: inhibitor of MAPK8; drug s of MAPK8
4-anilinopyrimidine 6b: inhibitor of MAPK8
4-anilinopyrimidine 6c: inhibitor of MAPK8
4-anilinopyrimidine 2a: inhibitor of MAPK8
4-anilinopyrimidine 7a: inhibitor of MAPK8
2-[(2-butoxypyrimidin-4-yl)amino]benzoic Acid: inhibitor of MAPK8
CEP-1347: inhibitor of MAPK8, MAP3K9
aminopyridine deriv. 1: inhibitor of MAPK8, MAPK10, MAPK9
AGN-PC-00AHYN: inhibitor of MAPK8, MAPK9
7-Hydroxystaurosporine: inhibitor of CHEK1, MARK3, PDPK1; drug s of CHEK1, MARK3; multitarget of MARK3
METHIONINE PHOSPHONATE: inhibitor of MARS
Trifluoromethionine: inhibitor of MARS
DIFLUOROMETHIONINE: inhibitor of MARS
947303-87-9: inhibitor of MBTPS1
Shu-9119: antagonist of MC3R
